Organism: Homo sapiens
Source: Enrichr library ARCHS4 Tissues
Set type: genes most highly and specifically expressed in a cell line or tissue across uniformly processed public RNA-seq samples
Resource: http://amp.pharm.mssm.edu/archs4

Genes (2316):
GABRA3, RPS24P18, ANKRD44, PSMB8, ELOCP2, MTIF3, CAMK2D, AP2S1, RPL19P13, COX7A2, OTUB1, CMTM7, NPM1P23, NLRP4, FRK, HLA-DPB2, IDO1, MRPL2P1, TMEM243, MAP1LC3B2, EIF5P1, RPL36AP6, CD55, IGBP1P3, RPL5P30,
HLA-DQB1, RPSAP39, HMGN1, NPM1P8, ABI1, RAB11A, NPM1P6, COX7A2L, FABP5P7, RPL22L1, RPL7L1P11, RPL23AP10, SRP72P1, ATP5F1AP2, TNFAIP8, RPL23AP20, WDR87, SH3TC1, CASP1, RPL34, NENFP2, RGS19, RPL5P14, PLCB2, RPL6,
RPL9P25, RPS4XP14, PPIAL4D, RPL13P6, RPS3AP50, SRP14, SEPTIN7, ACTG1P19, SNRPFP1, HNRNPA1P55, MTCO1P48, RPL7P13, SLAMF9, ID2, ANAPC11, RPL15P18, RAP2B, KCTD12, ARF6, ARL6IP4, RPS10P14, COTL1, IGSF6, RPL23AP37, GOLGA8G,
RPS15, RPL29P23, RBBP4P3, MIS18BP1, NOTCH2NLA, RPL36AP29, RPL29P7, CDC42, H3P44, RPL5P8, CYRIB, EEF1A1P9, GPR31, DDTL, APOOP5, FCGR2A, PTMAP4, NCOA1, ACTG1P14, RPL22P22, NDUFS5, TAF9, STARD8, DDT, PSMC1P12,
ACTG1P12, SF3B6, NEMF, POM121L4P, KCNMB3P1, M6PR, RPS20P5, RPL36AP51, CHURC1, NPM1P49, OR52U1P, RPL7P45, CCT6P4, RPS4XP10, ARPC5, PDCD6IPP1, LGALS9C, DPYSL2, RPL35A, PPA1, RPL36P16, RPL5P17, RPL7P24, PPIAP26, NPIPB6,
CLEC7A, RPL5P27, TYROBP, NDUFC2-KCTD14, NPM1P51, RPL21P67, MAP3K1, LCMT2, ARPC3P2, PPP1R2B, OR10A6, RPL31P28, RPL36, RPS23P9, RPL23AP45, JAK2, MTND2P26, RNASEK, JAK1, FAU, HLA-DQA2, PPIL3, SLIRP, RPL7P47, SNRPGP2,
ETHE1, FUNDC2P2, TPT1P11, RPL19P14, FGL2, PABPC1P10, RTN3P1, SUB1, RPL14, PIK3CG, HNRNPA1P22, SPANXN1, PHB1P15, CRIP1, NCKAP1L, ANAPC10P1, ARPC2, CEP164P1, SUMO1P4, SMIM26, SYF2P2, RPS24P13, YBX1P8, CCDC144A, ATF4P3,
PIP4P2, HAUS6P1, POLR1D, LRRC25, RPL21P44, ICE2P2, TMPRSS11F, RPSAP49, COX8A, KATNBL1P6, EEF1A1P29, CSTB, KRT18P68, RPL21P106, OSBPL8, PCNAP1, RBM39, PLEK, MTDH, ACCSL, RNASE6, NCOR1P1, ZNF679, FTLP3, RPS23P1,
RPL5P22, BTF3P11, RPL23A, CIB1, RAN, RPL26P35, DYNLL1, PPIA, RAB31, NDUFA13, BAGE2, RPS4XP18, DCXR, RPL7P50, ARF4P1, SEC13, NDUFB10, SLC9A4, UQCRQ, MICOS10P2, MYL6, RPS3AP5, OTULINL, RPL21P7, UNC119,
LCP2, SSR1, CYSLTR1, BCL11A, AXL, CALM1P1, MBP, TMEM256, RPL23AP40, ATP5MC2, CD300C, RNPS1P1, IDH2, SFT2D1, RNF144B, COMT, CD93, PA2G4P2, HLA-DRB9, ATP5MK, RPL5P23, RPL31P7, LRRK2, RPS20P24, MAP3K8,
SNRNP25, CSF2RA, MT-ND1, MYL12BP3, RPS2P2, PTENP1, C1QBP, HNRNPA3P3, RPS15A, TMEM219, CLUHP4, HNRNPA3P5, RPL17P41, TMEM50B, NPM1P18, RPL21P40, EEF1A1P10, EEF1E1, TMEM147, SKAP2, MTCO2P12, RAP1B, PFDN5, NDUFB8, EFL1P1,
PGK1, LACC1, ATP5MC1, RPS16, LRRC18, SH2B3, DAAM1, TIFAB, PPIP5K2, RPL21P123, ZNF847P, RPS7P7, MRPS12, RPL5P31, EEF1A1P16, RPL5, H3-3A, CD58, KCNJ15, RPL5P24, RPS3AP22, CHCHD3, ATP2B1, LTA4H, P2RY10,
RPS4XP21, NPM1P39, RPL5P25, CAP1P2, MTCO3P12, COX7B, TLR10, NDUFC1, CLNS1A, HSP90AB2P, DOCK8, ST3GAL6, CLECL1, RPL5P3, TRAPPC5, THAP5P1, SULT1B1, RPL12P26, RPL21P33, CYC1, PCDHA4, SDCBPP3, CLEC2B, METTL23, ATP5F1EP2,
CAPZA1, TYMP, SNRPE, ZNF366, RPA2P3, RPL35P9, SRSF5, KMT2E, RPL21P18, PSENEN, NIFKP9, RPS24P7, SENP3-EIF4A1, MARK3P3, EIF3FP3, MYADML, GABARAP, TRBV8-2, UBE2E2, RPL10, SHTN1, ST13P11, GUCA1C, RPS4XP19, CIITA,
RPL36AP43, RBBP4P1, HNRNPA1P64, EEF1A1P7, SERF2, ACTG1P20, OR2A3P, BRK1, ZNF816-ZNF321P, HNRNPA1P61, SYNE1, THOC7, HNRNPA3P6, LAMTOR1, IFI30, COX7C, BTF3P13, EIF3D, FGR, COX6A1, PPIAP25, NAP1L1P2, RPS24P12, ADAM8, IL1R2,
NDUFAF4P3, RPL7P30, SLC8A1, TBCB, SPDYE7P, MYL12BP2, ST13P19, PCSK5, HACD4, OSTCP2, TMEM97, RPS4XP15, SRP72P2, RPSAP42, PTMAP2, PYURF, RPL9P28, RPL17P37, CD44, EEF1A1P1, RPS16P8, BMS1P15, NOL7, CDK2AP2P1, TAOK3,
CNTRL, ACTBP2, SMDT1, RPL34P27, NAPSA, SCP2, RPSAP63, RPS27AP1, RPL30, RPL10L, HDAC9, GRAMD4P3, FDPSP5, C9orf72, RRN3P2, UQCRB, TALDO1, ACTG1P24, RPL31P2, NDUFB4P12, FRYL, MRPS21, SLC66A3, RPL7P38, SERBP1P1,
VAMP8, CD1C, TGFBI, TPI1, NACA4P, HLA-DRA, CST5, ACP3, POLR2J4, OR4A14P, RPL9P2, HLA-DOB, EEF1A1P11, RPL39P5, TPM3, IKZF1, COX6B1P3, RPL23AP43, RPS26P2, SENP7, RPS25, DRAM2, FTH1P8, PTBP3, MTRNR2L10,
FAM106C, RPL23AP75, ZC3H15, SNX3, CD1D, KIF5B, SFT2D2, RPL5P29, PSMB9, SEPTIN7P8, RACK1, RPL12, AHNAK, DECR1, EYS, CAPG, RPL18, JUNB, HMGN2P41, RNASEH1P1, LSM7, HNRNPA1P43, KIAA1328, DCAF13P1, EIF3M,
RPS26P3, NBDY, NFKBIA, FGD2, NDUFC2, MAPK6P4, WDR83OS, OR7E91P, RPS27P15, PPY, RPL35AP32, RPL9P3, RGS1, PPIAL4A, TIMM10, TBX22, TSPO, RPL35AP3, WDR74, EEF1A1P14, SCGB3A1, HNRNPA1P69, HMGN2P47, P2RY13, HLA-DMA,
TPP1, RPL6P8, BNIP3P30, MT-ND2, HERPUD1, PHB1P3, SEPTIN7P5, RPL21P5, RPS27AP3, EIF6, RPS10P3, EMB, HCST, EIF4EP5, SNRPGP18, RPS3AP39, DNTTIP2, RPL21P66, RPL31P1, FSCN3, PTRHD1, CACNA2D3, BTF3P6, RHOG, TECRP1,
RPSAP45, ARHGEF6, RPL9P8, FTH1P5, EVI2A, RPL7P11, CD52, MTND6P18, ESD, HNRNPA1P65, ST13P18, ELOVL5, MARK3P1, GNAI3, XCR1, COX5B, EFCAB14P1, POTEKP, PCNPP5, CD37, GAPDHP19, RPL39, PHF11, POLR3GP1, ACTBP6,
SRGAP2, MED19, EEF1A1P4, CFL1, UBE2D3, NRBF2P3, CLNK, CCDC122, SMN1, UBL5, RPS3AP14, AIF1, HNRNPA1P38, DEGS1, HSPD1P8, HLA-C, NDUFB1, PYCARD, OSTF1, COPE, EIF2S3, CCT2, ATP6V0D1, LGALS1, RPSAP8,
VDAC1P4, INTS6P1, RPS18P13, FLT3, ATP5MC2P4, RPS3AP53, FAM162A, RPL7P54, RPL7P51, BTF3P4, RPL6P29, MAP3K2, RPSAP17, CD200R1L, HNRNPA1P74, ATP10B, LYPLA1P3, EEF1B2P8, LUC7L3, MNDA, CAP1, RGS10, SUSD3, OSTC, NDUFB6,
GPX1P2, IFNGR1, SLAMF8, NDUFA6, PRELID1P1, ABRACL, PDE4B, JSRP1, RPS26P56, SYK, RPL19P18, RPS3AP32, HADHB, TPT1, DPYD, RPL7P61, HSD17B11, NUDT19P3, COMMD3-BMI1, EEF1A1P17, SAMHD1, NEUROD2, MT-ND5, RPS17P5, TMEM230,
RPL4P1, MTRNR2L1, B3GNT7, PRR13P3, EEF1D, STX7, S100A9, MEF2C, CCT6A, SNRPD3, HSPA8P9, NACAP7, PAK1, KRTAP3-1, C4BPAP2, HSPE1P3, NAA38, SSBP1, RPS3AP12, PASD1, GPM6A, ZCRB1, RPSAP4, NDUFA11, RPL7P52,
GXYLT1P3, RPL9P30, FTH1, FCER1A, RPL11, MTND4P14, SAP18, TRAPPC1, IL18R1, MT-ND4L, PFDN4, SLC25A32, RPL31P61, EIF4EBP1, FCGRT, LIMD2, RPSA, UQCR10, ELF1, ASAP1, RPL17P43, ZNF652P1, FTH1P3, POTEJ, H2AC18,
ST13P15, RPL36AL, SRSF7, SDCBP, RPL36P18, TOMM6, MRPL13, PPT1, RPLP2, PRICKLE4, GPR33, S100A11P2, ACTR2, RPL21P111, ARL5A, RPL12P24, PSMA4, CNN2, CCDC88A, COX6C, EEF1B2P5, CYCSP4, CNIH1, RPL36AP10, RPL23AP55,
MTND2P9, RPL24P7, ATP5MGP2, RPL7P5, UBXN1, HMGN2P17, NDUFS7, GPSM3, PLD4, CASP1P2, LILRA1, RPL29, TAX1BP1, RPS4XP7, RGPD4, MPG, PRKAR1A, UQCRHL, PCGF7P, CRYBG3, PTPRE, MTRNR2L4, NUFIP1P1, TRAF6P1, CCT6P2,
AP1S2, RPL8, RPL5P34, PTP4A2, EEF1GP5, RPS4X, FAM32BP, CCNB1IP1P1, RPL12P19, VPS29, ACTG1P9, EEF1DP5, ATG3, BCAP31P2, NPM1, EEF1A1P24, TPM3P2, EIF1, PSME2, RPS28, PSMA6P2, RPS26P35, ASGR2, ANKRD36BP1, INPP5D,
EEF1B2P6, UCP2, TRMT112P6, ATP8B4, MRPL3, TRMT112, HNRNPA1P42, ASCL4, CD36, ATP8B5P, EVI2B, VDAC1, HLA-B, RPS24P6, RPL35, RPL3P7, EIF3FP1, RBBP4P5, ZNF402P, MRPS36P1, MTCO1P53, RPL21P41, RPL17P33, RPS26P11, USP17L6P,
MTCO2P19, ATP5MC3, RPL30P15, RPS15P5, RPL31P33, RPS23P8, COX17, IGHEP2, RPL23AP48, RPL31P58, IFI16, RPL31P63, STK17B, LGALS9DP, SPATA4, PSMA6, RPL21P132, MXD3, THEMIS2, ORC4, ANAPC16, MYL6P1, RPL21P50, CLEC9A, CCNI,
GRN, MTND4LP30, FXYD5, PSME1, RPL34P26, ACTBP9, USP17L15, TIMCCP1, RPL15P20, ITGA4, BLOC1S6, RPL12P38, PSMA6P4, FAUP1, HNRNPA1L3, CSNK2A3, EXOC5P1, CDC42SE2, ABI3, TNFSF13B, NPM1P35, NDUFS8, ATP5PBP6, NSMAF, USP50,
CLEC4A, ITSN2, UQCRH, ACAP2, RPS27P25, ITGB2, KRT8P32, SF3B1, IFITM8P, PPP1R2P1, EIF4A1, OACYLP, PLP2, CIMAP1B, POLR2G, N4BP2L2, LDHA, RPL17P2, PSPC1P2, CPNE3, RPL31P49, RPL7P18, MFNG, HSPE1, RPL17P20,
CEBPD, RPL13P, CX3CR1, RPL23AP6, FHP1, RPL22, MTND2P28, LTV1, SLC38A1, EIF4EP2, DSE, DAD1, HNRNPH1, PTPRC, EEF1A1P8, CSGALNACT2, ARPC3, SNX22, RPL30P4, HNRNPA1P24, NDUFV2, LTC4S, RPL21P42, EEF1G, PTPN2,
RPL4P3, RPL13, BTF3P2, NOPCHAP1, NPC2, SUMO1P3, COX7BP1, BEST1, PDCL3P6, RPS23P2, PPHLN1, RAB7B, MT-CO2, IRAG2, FBP1, BTF3L4P2, EEF1B2P1, CALM2P1, HMGN2P38, SNRPGP3, RPL12P16, DCP2, RPL23AP65, HIGD1AP14, CCT8,
RPL17P44, CFAP54, CLEC4C, RPS4XP22, BID, RPL21P134, RPL21P10, POLR2L, HMGN1P35, PSMB10, RBPJP6, ATP5F1A, PSMA2, MFF, PPP1CB, GNAI2P1, NPM1P33, TREX1, EEF1DP2, RPL18AP15, NDUFA7, ATP5ME, RPL23AP77, FRG1KP, PSMA2P2,
MMADHC, FCGR2C, POM121L14P, XPOTP1, ATP6V0B, SLC4A1APP1, NDUFV2P1, GTF3C6, RPS20, IL13RA1, RPL7P56, GSTO3P, UBE2N, CIAO2A, IQCB2P, RPL37P23, ATP6V1F, PTPN22, ATOX1, PRELID1, H3P12, LPXN, RPS13, SS18L2, TRAM1,
RHEBP1, RPS20P2, POTEE, PARVG, MRPL3P1, TMSB4XP4, NBPF14, RPL32, NF1P9, RPS19, EEF1A1P42, FKBP1C, RPS18, ATP5F1AP3, EEF1A1P15, H2AC7, ASTN2, MPO, FAM204BP, NAP1L4P3, TRIM49, RAD51AP1P1, GPR65, NDUFS4, RSRP1,
RPL29P3, MARCHF1, CMTM6, PSMD7, NBPF2P, RPL6P30, MRPL53, COXFA4, PSMC1P8, RPL38, ATP5F1C, EEF1B2P3, RPL15, DNPH1, HSPE1P8, PSME2P2, DCDC1, VEZF1P1, SCAND1, IQGAP1, RPS10P27, SPDYE20P, MECOM, HNRNPA3P7, TLR1,
RPL21P116, SULF2, FYB1, AOAH, LSP1, ARF5, RPS3AP41, PTMA, HNRNPA1P39, LSM12P1, TXNDC17, CTSH, RPL5P9, BMS1P21, ANXA2P3, UXT, RPL7P33, RPL7A, OR7E62P, WDPCP, CENPCP1, NRBF2P4, LAP3, ZNF415P1, LRRC75A,
RPS4XP17, BUB3P1, NPM1P10, RFPL4AL1, EIF1AXP1, HEPACAM, NDUFA3, ADAMTSL3, UPK3A, RBMX2P2, RPLP0, RNF181, PPP1CA, PIGFP1, CELF2, SERPINB8, RPS2P5, HMGN1P36, SNRPD1, RPL21P4, MTND1P27, RPL7P8, SLC25A3P2, RPL7AP3, KATNBL1P3,
KRTAP4-12, SP140, RPS6P25, AIMP1, RSL24D1, RBM3, RPL23AP74, BANF1P3, SARAF, TBXT, MORC4, COX6CP10, EEF1A1P6, HIF3A, S100Z, RPL21P120, ULK4P2, LSM3, EIF5A2P1, ACTB, KCNK6, ATF7IP2, NBEAL1, PTMAP3, ATP5MFP6,
CSTA, TXN, CD53, FKBP4P1, RPL39L, NAP1L1P1, HNRNPA1P30, RPL31, RPS7P12, ENY2, RPS3AP15, EIF5AP4, ENHO, RPL37P2, ANKRD12, VPS13B, CHORDC2P, PRDX3, RPS4XP13, RPS4XP11, RPL5P12, MTRNR2L3, JAML, NPM1P17, RPL7P4,
HNRNPA1P60, UBE2L2, TMEM45A, MRGPRX2, FTH1P10, CD74, RPL21P17, MRPS18C, CTSS, TRIM22, CD200R1, SETX, IFT20, APOOL, GTF2F2P1, RPL13AP6, RPL30P13, ARMCX7P, PPATP1, TMEM14B, PSMC1P2, EEF1A1P33, TSTD1, DCANP1, EEF1A1P19,
RPL4, RPS4XP8, RPL21P71, RPL23AP12, EEF1A1P27, ANXA1, TRPC5OS, KYNU, RPL10AP2, HMGB1P3, GPAT3, GOLGA8T, ZNF849P, RPL36AP13, RPL5P20, PTPMT1, IL10RA, CHCHD2P2, RPS10P2, RPS15AP24, ARRDC3, RPL32P29, TNNI2, MT-CO3, RPL21P28,
NEDD8, RPL21P43, TOMM22, RBM8A, SRP9P1, RPSAP57, ACTG1P21, CNPY3, RPL9P5, SMCHD1, SINHCAFP2, MAP2K1P1, YWHAEP7, RPL19, SMCO4, RPS27L, ARPC1B, RPL21P11, RPL23AP24, HNRNPA1P8, COX14, NPM1P48, UBE2NP1, TBC1D3JP, CFLAR,
NCF2, TMEM182, CHCHD2, PLSCR1, NUDT19P5, MTND5P2, SNRPEP2, CC2D2B, NDUFA5P11, LAPTM5, FGF23, RPL12P2, VIM, S100A8, PDCD5P1, MTRNR2L6, RPL23AP28, SPCS1, EIF2AK4, NAAA, CYTIP, BATF3, RPL36AP39, ATP5MG, P2RY6,
HLA-DPA1, RPL12P6, RPS26, MTCO1P12, CCND2P1, HLA-DPA2, IDH3G, SNRPB2, SH3BGRL3, AIM2, RBMXP2, GMPSP1, ECHDC1, CDV3, RPL23AP46, MCTP1, CARD16, SPI1, SNX20, CNFN, ACTR3P2, RPL35AP19, ARMC10P1, MTRNR2L12, CDK2AP2,
FRG1HP, CCNHP1, HNRNPA1P59, EEF1B2, FYTTD1P1, ZNF90, RPL12P15, OST4, DOCK10, CCR2, RPL6P12, NDUFS6, MTCYBP32, RPS26P28, MIF, RPS8, UNC93B3, RPL23AP69, ACTBP8, CYCSP52, NSFP1, RNF138P1, GYG1P3, TPM3P4, RPL7AP71,
RPL29P33, VN1R46P, RPL23AP39, SELPLG, EEF1A1P38, PSMA6P1, MYL12B, LAMTOR5P1, ZNF680P1, KTN1, MDM4, IL2RG, RPL7P48, H2AZ1, MZT1P2, REXO1L1P, RAC1, PTGES3P3, CACYBP, MTND5P5, RASSF2, SLC7A5P2, SCFD1, RPL5P35, ACTG1P4,
RPL10P14, DUSP1, PPM1J, NDUFB5, HNRNPA1P19, MAB21L3, TPM3P7, IL16, RPL21P13, LSM4, RPS26P31, PLB1, RPS2P24, SNRPC, RPL27, MTAPP2, HEXB, RPS21, RPL23AP61, SMG1P3, PLAC8, BLTP3B, NAPSB, ZFAND6, BNIP3P22,
UBA52, PSMB3P2, TMCO5B, NDUFB11, TOMM7, TMED10, BTLA, ALDH2, RFPL4A, GBP1P1, RPL21P129, HSPA8P7, MYL6P5, MS4A4E, APOBEC3C, RPL23AP41, RPS3AP44, ACTR3, PPCS, MS4A6A, RPS18P12, SMG1P1, EIF4E2P2, RSL1D1, CYBA,
DAPP1, DNAJC19P9, IFNL1, RPL7P10, RPL23AP96, MTND1P23, RPLP0P2, FTH1P16, GDI2, RPL7P26, RPL5P32, BANK1, RPL23AP32, HSPE1P4, EEF1A1P12, PRR13, MRPS24, NAV3, GAB3, MYL12A, RPL10P15, TRIM38, ANP32BP3, HMGB1P11, FES,
RPS4XP2, SYNJ2BP-COX16, RPL17P50, IGLVIVOR22-2, RPS23, ITGAX, NDUFB4, VDAC1P5, SRGN, RD3L, ATP5F1CP1, BCAS2P1, RPL27A, MEF2A, NPM1P22, RPS4XP4, CDC42P6, HNRNPA1P41, IAH1, UCHL3, MTCO3P44, COMMD1, EIF3LP1, QRSL1P1, MOB1A,
ATP5IF1, RPS27P23, TUBAP4, SELENOF, RPL7P49, RPL7P25, IMPDH1P6, SUMO2P14, EDF1, RPL23AP58, SRI, MTRNR2L8, ARL4C, SMG1P5, ZNF320, RPL18A, ELOB, ST13P13, RPL5P10, RAB11FIP1, SUMO2P20, HNRNPA1P12, SSR3, SRSF2, RPL7,
HERC2P5, RPL37P1, RPL3P2, MTRF1LP1, ZNF846, RPL21P127, ZNF385A, DENND1B, EEF1A1, GSTM1, CBX3P1, RPL21P75, ZNF207, RHOF, RPS3AP4, ZNG1B, WASF4P, EEF1A1P22, RPL29P22, MTND4P24, TERF1P5, SRSF3, SERPINF1, SNRPF, ALKBH7,
RPS4XP3, RPL21P39, SMG1P4, ARHGAP15, PON2, RPL37P15, RSL24D1P8, COMMD3, ADH7, FCGR2B, MTCO2P17, RPL21P104, NHP2, GTF2A2, RPS3AP43, CCDC126, COX20P2, RPS4XP1, RPS4XP6, RAB32, HNRNPDLP2, INSR, RPS19P3, RPS6P7, LGALS2,
P2RY14, ARL4AP2, CLIC2, PMS2P11, CENPO, HLA-P, NUBPL, PTPN6, HERC3, PRTN3, FAM197Y6, AKR1B1P7, RPS20P14, RPS3AP47, HNRNPDL, NPM1P2, PSMA2P3, HMGN2P3, TMEM179B, TNFAIP2, VSIR, ANXA5, RPL34P1, SPCS2P3, HINT1P1,
DCUN1D1, SH3BGRL, RPS7, RPL5P15, RPL5P18, PRH1, ATP5PBP3, LAMTOR4, XKR9, RPS3AP29, CD302, NPM1P37, CIR1P2, RPL21P131, RPL34P31, OGFRL1, OR52K2, GSTO1, RHOC, WDR41, HLA-DRB5, XPA, RPL23AP73, ULK4P1, GSTK1,
REEP5, HERC2P8, H1-4, RPS20P10, RPAP2, HNRNPA1P18, TPMTP1, ADAM28, MILR1, SNU13, RGS18, LST1, MTPN, FTH1P21, CBX3P5, RPL7P37, STK4, RPL30P14, UQCR11, SLC25A5P1, RPL13P12, GAPDHP61, RPS2P4, RPS3AP49, NOTCH2,
COX6B1, HNRNPD, IMPDH1P4, FOXN2, RPSAP53, OR51I1, BTF3P7, RPL31P11, DNASE1L3, HOXB13, TUFMP1, FTH1P7, FDX1P1, RPL5P11, SLC46A3, EEF1E1P1, ATP5PDP1, MTCO1P18, RPL23AP89, BLVRB, BLOC1S1, ANKRD30BP3, NIFK, RPS2P28, STARD7,
HNRNPA1P56, HLA-DRB2, RPL36A, MCFD2P1, ST13P6, FTH1P11, PRP4K, IGFLR1, DNAJA1P2, RWDD4P2, CXCR4, ICAM3, RPS3AP33, NDUFA2, CPPED1, ATP5F1E, RPS7P8, RHOA, KCTD9P2, SLAMF7, ATP5PB, RPL7P36, BANF1, ENSAP2, POTEG,
DUSP23, BCL2A1, PSMB1, RPL10P1, ZFP36L1, DAZAP2, ATP6V0E1, TMEM191A, DNAJA1P3, HLA-DRB3, SMIM14, CACYBPP2, HSPA8P1, RPL21P109, OSTCP5, DEK, LY75-CD302, POLD2P1, USP15, CNOT7, SLC25A6, HLA-DPB1, PPA2, MTND2P32, RPL23AP57,
ANP32BP1, RPS6P21, RPL15P2, FKBP1A, SNX2, LSM5, AMY1A, KLF10, SPC25, CHURC1-FNTB, PDCL3P3, GSG1, LSM3P3, RPL23AP70, RPS29, ATP5F1D, NOP16, FCER1G, H3-5, ATP5MF, HIGD2A, RPL7P15, HNRNPA1P58, RHOXF2B, NAP1L1,
POTEF, TET2, HMGN2P4, BTF3, NBPF9, RBM8B, PIN4P1, NACA, COMMD6, CD2, GLIPR2, DLEC1, EEF1B2P4, H4C3, SAT1, POMP, RGCC, ADGRG4, SMARCE1P2, ETF1P3, GHRL, UQCRFS1, ACTBP14, CLIC1, PRR13P5,
LSM10, RPL12P41, HLA-DQA1, PPIB, CBX3P9, RPL32P9, EIF3K, RBPJ, SPTLC1P1, HSPE1P2, CFAP251, ATP5PDP2, RBBP4P4, NPFF, ATP5F1AP7, MRPL30P1, FOS, HIGD1AP9, RPL5P7, RSL24D1P3, RPL36A-HNRNPH2, RPL7P27, SRPK2P1, SLC25A5P8, RPL17P25,
RPS3AP25, GAPDHP47, NKX3-1, CASP4, KPNA5, RBX1, RPL23AP17, YPEL5, SUB1P3, TFAP2D, CORO1A, TPM3P8, SERBP1P5, NHP2P1, RPS3AP26, SNX6, TPT1P1, GSTP1, HIGD1AP16, BTF3P10, ARHGDIB, PSMA5, HNRNPH1P3, ANXA2, GSAP,
TMEM95, HMGN2P6, RPL23P11, RPL21P1, INTU, SEC61G, RPS3AP54, CD86, RPL26, TMSB10, RPL26P37, CNOT8, EFCAB9, H3P6, NPM1P52, ACTG1P16, PSMB3, HMGB1P5, BIK, CLEC10A, PSMG2, RPL24P2, RAC1P5, GHITM, METTL8P1,
RPS17P1, CAPZA2, TOMM5, KRT26, SNAP23, RPL17, TBC1D8B, RPL23AP2, UBE2L3, WARS1, TMEM212, S100A10, PARK7, TIMM8B, OR7E55P, HSPA8P8, EID1, RPL7P60, ACTBP1, RPL18P11, SNX10, FTH1P23, GLIPR1, RPS2, JTB,
DSTNP4, S100A6, NPM1P45, RPL37P6, ATG10, LSM2, DNAJC8P1, AGBL5, EIF5, RPL36AP53, NBPF10, RPL5P26, AIMP1P1, HAVCR2, AK2P2, CRIP3, RPL34P17, ACTBP7, RPL32P1, MAP1LC3B, CWC15, PGAM5P1, MCUB, AGGF1P10, COX5A,
CALM2, RPL12P10, RPL12P14, CYCSP39, BTF3L4P3, MRPL23, CDC42P1, UBE2V1P2, PHB1P1, TBCA, SEMA4A, GTF3A, DNAJC4, FABP5, GAPT, CD33, ZNF706, H3-3B, GGTLC2, CCDC6, MYL12AP1, UBE2V1P1, CLIC1P1, CHN2, B2M,
EEF1A1P25, HMGN3, RAB7A, SUMO2P1, RPL35AP33, SLC25A5, RAC1P4, SKP1, RPL23AP78, IGLV3-22, RPS24P16, RPL37, HLA-DRB6, SERP1, PDCD5, BTK, CHD9, PSMD12P1, RPL21P8, RPL41, MRPL51, GYG1P1, ATP5PO, RWDD4P1, MYO1F,
CRTAP, PNN, HNRNPA1P4, RPS20P35, RPL7P6, LDHAL6CP, RPL23AP15, BLNK, RAC2, SSB, TMEM59, PSMB6, HMGB1, CAT, HIPK3, UBE2V1, NCOA4, RPS4XP9, CFHR5, PRKCB, CDC42P5, RAC1P2, RPL21P126, WDR82P2, RPS27P14,
RPL26P31, GLRXP3, EEF1A1P13, RPL21P107, NMI, CRYGFP, RPL3P1, RPF2P1, CDC42SE1, RPL23AP88, NME2, ATP5MC2P1, HLA-DRB1, MIPOL1, COPS9, ARPC3P5, ATP5F1B, RPS6, RPL12P1, GDI2P1, RPL10A, SAP18P2, MTATP6P15, NIFKP8, RPL12P27,
FABP5P10, PARP4P3, FTL, RPL27AP5, JMJD1C, MRPL11, YWHAB, RPL9P18, SLC9A9, RPS15AP5, GABARAPL2, S100A4, SCO2, RANP8, NDUFB4P1, EIF3H, PSMA1, GGTA1P, MTCO1P40, ANKRD36BP2, SETP21, HLA-DMB, EIF3F, ARL14EPL, AHR,
RNASET2, RPS26P52, RBMXP1, MT-CYB, PCOTH, VPS13C, LYZ, RPS7P4, RPL17P40, DISC1, DNAJC25-GNG10, ATP5PD, ATP6V1E1P1, GCA, PFN1P1, HLA-DRB4, CYP2E1, NEDD8-MDP1, LLPHP2, CDC42P3, ATP6V1G1, ZBTB8OSP2, VPS28, IRF8, SLC25A3P1,
RPL14P5, TPMT, SLC25A3, S100A11, RPL3P3, PRRG3, MT-ND3, RPL31P3, CD1E, RPL5P4, RASSF4, DDX18, TXNDC9, CNN2P4, OR7A19P, EIF2S2P4, PET100, LAP3P2, MRPL50P2, ARPC3P1, LY75, MYL6B, TMBIM4, RPL7P2, RPL28,
ELOCP21, CTAGE10P, TIMP1, PLBD1, HLA-DOA, YRDCP1, HSPE1P6, RGS2, CHMP2B, MT-ND4, MTRNR2L11, CFP, CPVL, YWHAZP7, FCRL6, WDFY4, KMT2C, RPS13P2, NACA3P, RPL9, SSR4, SUMO1, RPS24P17, TAP1, NDUFAB1,
EAF2, RPL21P65, OFD1P17, HSD17B10, MFSD1, NUTF2P7, IL18, COMMD8, TUBB4BP7, SUMO4, EEF1B2P7, AFF3, FAM197Y9, NIPSNAP3A, ERHP1, RPS17, LDHB, FYN, RPL13P2, VAPA, MBNL1, PGLS, GLRX, MTND4LP7, ACTG1P15,
COX4I1, HMGB1P26, CXXC1P1, ATP6V1G2-DDX39B, UVRAG, RASSF5, SUB1P1, SDHB, RPL10P5, MTND2P23, LY86, RPLP1, RPL37A, NDUFA1, RPL23AP38, CDH12P4, RPL21P108, RPL23AP52, AADACL2, CUTA, UQCRFS1P1, KGD4, RPL3, RPL21P6, TMEM258,
HNRNPCP8, MTND2P24, SON, DBI, OR7E102P, RPL21P47, TPM3P1, RPL7P32, RPS23P7, CYCSP55, RPL32P26, ATM, SEC61B, KCP, GOT2P2, POM121L2, TMEM14A, RPL7P12, MPEG1, RPL31P50, RPS3A, HNRNPA1P52, CNOT7P1, RPL7P59, RAP1GDS1,
CCT5P2, ARID3A, GAPDHP59, ROMO1, RPL32P28, TRBV26, NDUFB3, TMPOP2, MTND5P14, CNBP, VPS35, CALM2P4, HNRNPUP1, MTND1P8, BTAF1, ZNF705G, LGALS9, LYPD4, LCP1, RPL23AP34, SEC11B, RPS5, RPS10P16, TPT1P8, CYRIA,
RPL9P32, RPL30P7, RPS9, FAM133DP, PNKDP1, LPIN3, ISG15, RPS15AP17, TMSB4X, AKR7A2, SLC41A2, BEND5, MTND4P12, PCED1CP, SRP9, NANOGP6, SNRPD2P1, RPS24, CTSC, ACTBP11, RPL4P2, NDUFA12, TMA7, RPL7L1P5, RPL3P8,
SYNGR2, HCK, RPS27A, RPS11P7, RPS14, RPL15P3, MIMS3P, CST3, FABP5P2, UFC1, RPL34P34, CLEC12A, RPL23AP42, AGTPBP1, UQCRBP1, FTH1P4, GNG5, BCL6, GMFG, HNRNPA1P25, DOCK5, RPL6P25, CST7, PRSS54, CALM1,
HLA-DRB7, RPL19P21, RPL12P37, SCIMP, CKLF-CMTM1, HCLS1, GCSAM, MCOLN2, DNAJC15, MTRNR2L13, HNRNPA1P73, RPS27AP2, ACTG1P23, NSMCE1, RPS15P9, SCNM1, CNTD1, NDUFB5P2, PABPC1, TXNIP, CYP51A1P1, RPS20P32, PPIAP22, PRPF40A, RPL23AP8,
RPS3AP9, OAZ1, ETV6, PKIB, MYL6P3, PFN1, IFITM2, TMEM14EP, HINT1, UBXN11, NDUFB2, TPMTP2, SNRPG, RPL10P3, EEF1A1P5, AREG, ROCK1, EIF3E, EDEM1, RPL26P19, NDUFB4P2, BAZ1A, COX7B2, F13A1, RSL24D1P1,
APRT, MRPL33, ACTA1, ACTG1P1, MACROH2A1, PPIAP21, ULK4P3, NPM1P34, TAGLN2, RPS17P14, MSL3, GPX1, NOP10, EEF1E1-BLOC1S5, USP3, ATP9B, SETP7, SPAM1, RPL13A, RPL3P6, LAMTOR2, TSC22D3, EEF1A1P30, GAPDHP55, FTH1P12,
IFNL3, ATP5PF, ADAP2, RPL7P23, RPL5P6, BOLA2, VAV3, ARGLU1, PPIAP13, TOMM20P4, RPS27, HLA-A, LGALS3, PYM1, RPL23AP35, EIF3L, RPS10, MT-ATP8, SLC22A7, RPL23, SELL, RPLP2P1, HNRNPA1, MTND5P26, PTPN2P1,
PIGY, RPL31P12, PSTPIP1, SF3B5, CLK1, RPL21, RPL21P12, SYCE3, SERPINB1, SKIC8, NPM1P25, SNRPD2, RPL7AP7, GNG5P3, BLOC1S2, PRCP, RPL5P1, SRRM1, RPL7P19, RPL21P103, NDUFB7, RPL21P112, ZNF333, RPL32P34, RPL32P31,
DOCK2, HMGN2, HMGB1P9, PSMA7, ACTG1P10, MYD88, CCSER1, ACTG1, RPL7P44, RPL21P2, CHIAP2, YWHAZP5, MT-ATP6, SUMO2, HNRNPDP1, GAPDHP75, RPL24, MICOS10, ANP32CP, EEF1GP8, ITGB1BP1, RPS26P55, ST13P2, CARD17P, MIF4GD,
CAPZB, LRRFIP1, BTBD7P1, TMEM14C, BPIFB2, PPP1R14BP2, EIF4A1P4, RPL3P5, GPR183, LSM6, API5P2, DCAF4L2, FTLP5, MTND4P35, RPL23AP90, PPIAP19, LY96, CKLF, NCBP2AS2, SUCLG1, RPL30P3, TRAF3IP3, CD48, VDAC2, APBB1IP,
TLR2, RPL21P133, BNIP2, CNN2P6, MGST2, PSMB4, RPS11, EEF1A1P28, DDX5, YWHAZ, MRPL35P3, CALM2P3, FSIP2, UBE2A, RPL7P16, TBC1D9

Gene list: BLOOD DENDRITIC CELLS
